PMC6547541-13059 2019 1713 MOESM2 ESM.xlsx-PageRank DN-Unnamed 87
Homo sapiens, Enrichr library Rummagene signatures

Study: PMC6547541
Set type: gene sets mined from supplementary tables of open-access papers
Resource: https://rummagene.com/

Labelled down (28):
MED10, MED25, MICAL2, NKX6-1, NOSTRIN, PTGES2, REL, RTF1, SORBS3, SPRED2, STAT1, SUPT5H, TADA3, TARBP2, TCF7L1, TFAM, TNFRSF1B, TP53INP1, TRIM8, TSPAN8, U2AF2, UBXN2A, XRCC6, YAP1, ZBTB16,
ZFHX3, ZFP36, ZNF362
